Disease: transient neonatal diabetes mellitus 2
Species: Rattus norvegicus
Database: Alliance of Genome Resources disease annotations
Description: A transient neonatal diabetes mellitus that has material basis in heterozygous mutation in the ABCC8 gene on chromosome 11p15.
Identifier: DOID:0061174
Synonyms: TNDM2
Parent terms: is a autosomal dominant disease; is a transient neonatal diabetes mellitus
Evidence codes: IEA electronic annotation

Associated genes (1):
- Abcc8 (ATP binding cassette subfamily C member 8): implicated via orthology, IEA based on ABCC8 (Hsa)
